Disease: Varicose Veins
Species: Homo sapiens
Database: Comparative Toxicogenomics Database
Identifier: MESH:D014648

Marker or mechanism genes (4):
- DPT (dermatopontin): PMID 17643059
- MGP (matrix Gla protein): PMID 17643059
- TIMP1 (TIMP metallopeptidase inhibitor 1): PMID 17643059
- TNC (tenascin C): PMID 17643059
